# ZNF483 (zinc finger protein 483)

Organism: Homo sapiens
Source: ChEA3 tissue library, all tissues
Content: genes co-expressed with the factor in samples of this tissue

Co-expressed genes (300):
MCF2L2, GABRA4, TSPYL1, CDKL5, SLC7A14, FRRS1L, OPRD1, GRIN2B, UNC80, ZBTB8B, PCLO, GSTO2, SAMD12, MTR, ZNF66, MARVELD2, TCF23, TSLIG3C, ZNF793, C2orf92, RP11-307A17.2, CA5A, RGPD5, MPV17L, GLB1L3,
RP5-1000K24.2, OLA1P3, FAM221A, ATP1B1, AP4S1, MIGA1, CDR1, ZNF99, XPNPEP3, PDE6A, SUZ12P1, RPS6KA5, PTEN, PCDHB1, ZNF891, FAAP24, KCNV1, ASPA, ZNF382, SCG3, SCG5, NEUROD1, ASB3, GRIN2A, NCMAP,
ATRNL1, FBXO48, SCGN, HCAR1, NANOG, CCDC122, WTIP, EXOSC6, ZNF568, PURA, LONRF2, PCDHGA8, FTO, ADAMTSL3, FAM76A, AC138517.6, HELB, SAR1B, MRPL42, SACK1F, RP11-10O17.1, THAP5, CFAP69, SYT14, NPFFR1,
CFAP92, RIMS2, ZNF850, HTN1, SGSM1, CTC-281F24.3, ZNF8, PTGR2, FXYD2, KCNMB1, ACSL6, ZNF814, MAGI2, LIN7C, YWHAQP5, CCDC30, RP11-111M22.2, LCLAT1, AP006285.1, AP006285.2, FAM228B, ZNF320, ZBTB25, SPRYD4, ST8SIA3,
AIRE, RAB33B, FAM153CP, HNRNPA1P54, SLC2A13, PALS2, INS, TMEM236, USHBP1, CTD-2521M24.4, ZNF26, SYT16, C4orf36, CADPS, SLC8A1, INO80C, PCDHA4, RAD52, CYB5R5, TMEM212, RP11-15G8.1, ZNF835, TRIM73, ALG11, ZNF557,
TBC1D24, ACOT11, RGS9, TOR1AIP2, MTFMT, CFAP97D1, PKD1L2, POU5F2, NUGGC, GAD2, SCAI, ZNF674, XKR5, IZUMO2, LRRC74B, TRAPPC2, AC156455.2, CRPPA, DDX25, P2RX5-TAX1BP3, SLC30A8, TMEM213, C2orf81, TRIM72, IARS2P1,
SLC25A16, PEX5L, SPATA6L, CPE, TULP4, ZNF347, BCAS4, ZNF321P, RPS2P45, MORN3, KIAA1328, INTU, F2RL3, KSR2, CEACAM22P, MBD5, GPALPP1, FRK, ACOXL, ZNF121, LYRM4, EYS, ZNF519, SHISA9, FGF13,
ZNF264, ZNF713, TMEM266, AC016712.1, NALCN, DMAC2L, CSPG4P12, TMEM68, GABPB2, ZBTB8A, LINC02898, FFAR4, TRA2A, RP11-460G11.2, CCDC169, SEC22B, ANKS1B, CRX, CATSPER2, FOXL2NB, DISP2, RIC3, LRIG2, DZANK1, AC083899.1,
LINC02210, SLC29A4, RP11-515E23.1, RP11-455G16.1, MRLN, SLITRK5, TLK1, EIF4E, TTC39C, PLEKHA1, AKR1B15, SLC24A2, TLCD2, TMEM33, CACNB4, CLN5, RP11-2I17.1, ABCC8, ZNG1E, TSPAN10, KCNE4, ICA1L, ADGRD2, AACS, ZNF273,
RPAP2, FBXO36, ZNF665, GCNT4, C5AR2, PLA2G4C, RP11-646I6.3, STPG1, RSKR, TTLL7, SLC35E3, KIAA1210, SLCO1A2, SAG, GABRB3, RP1-34L19.1, ALG14, RP11-286N22.8, PPP5D1P, MGAT4C, ZNF70, ZNF527, LHFPL5, ARHGEF9, STRC,
ZNF556, KB-1980E6.2, HINFP, FAM241A, RNFT2, USP8, KCNJ6, RP11-386I23.1, GBP1P1, PIAS2, N4BP2L2, MTHFD2P1, CCDC125, TTC7B, RP11-153M7.3, FUT2, CATSPERG, CSNK1A1, CABP4, TOGARAM2, CNR2, AKAP11, RP11-74M13.4, ZDHHC15, ABCA9,
GALR1, CTC-539A10.7, CIROZ, MOGAT3, ZC3H11D, MEIOC, AGBL4, GAN, CACNA1D, TMOD2, ANKS4B, ATP1A4, TMEM116, WDPCP, MYO3B, ZNF829, PAFAH1B2, KCNK3, TMEM106B, LDHAL6CP, PGBD4, NAPB, FAM47E, GRAMD4P3, AC008072.1
